Disease: peroxisome biogenesis disorder 7A
Species: Homo sapiens
Database: Rat Genome Database disease ontology annotations
Description: A Zellweger syndrome that has material basis in homozygous or compound heterozygous mutation in the PEX26 gene on chromosome 22q11.
Identifier: DOID:0080482
Synonyms: PBD7A; peroxisome biogenesis disorder 7A (Zellweger)
Parent terms: is a peroxisomal biogenesis disorder; is a Zellweger syndrome
Evidence codes: IAGP association of genotype and phenotype

Genes annotated directly (1):
- PEX26 (peroxisomal biogenesis factor 26): IAGP from ClinVar; IAGP from OMIM; IAGP from ClinVar PMID:12851857; 6 more
